Organism: Xenopus laevis
Source: Alliance of Genome Resources disease annotations
Evidence codes: IEA electronic annotation

Associated genes (2):
- smc1a.S (structural maintenance of chromosomes 1A S homeolog): implicated via orthology, IEA based on SMC1A (Hsa)
- smc1a.L (structural maintenance of chromosomes 1A L homeolog): implicated via orthology, IEA based on SMC1A (Hsa)

Disease: developmental and epileptic encephalopathy 85
A developmental and epileptic encephalopathy characterized by onset of severe refractory seizures in the first year of life, global developmental delay with impaired intellectual development and poor or absent speech, and dysmorphic facial features that has material basis in heterozygous mutation in the SMC1A gene on chromosome Xp11.
Identifier: DOID:0070380
Synonyms: DEE85; developmental and epileptic encephalopathy-85 with or without midline brain defects; early infantile epileptic encephalopathy 85; early infantile epileptic encephalopathy 85, with or without midline brain defects; EIEE85
Parent terms: is a early infantile epileptic encephalopathy; is a X-linked dominant disease; is a developmental and epileptic encephalopathy
